Gene set: Cardiopulmonary Arrest
Species: Homo sapiens
Database: Harmonizome dataset DisGeNET Gene-Phenotype Associations
Link: https://www.disgenet.org/browser/0/1/0/C0600228
Set type: phenotype
Association: gene-phenotype associations curated from genetic association studies
Measurement: genetic association by data aggregation from genome-wide association and other genetic association studies

Genes (16):
TNF ABCC8 TSPYL1 ITPR1 GPX4 TRPM4 DYNLL1 SLC2A10 KIT INS SLC25A20 HBB IL18 CCL5 LAMP2 IFNG
